muscular dystrophy-dystroglycanopathy (limb-girdle) 15 type C
Rattus norvegicus, Rat Genome Database disease ontology annotations

A muscular dystrophy-dystroglycanopathy characterized by progressive proximal muscle weakness, manifest initially as unsteady gait, but later including more distal muscles, and dilated cardiomyopathy that has material basis in homozygous mutation in the DPM3 gene on chromosome 1q22.

Identifier: DOID:0061408
Synonyms: CDG1(DPM3); CDG1o; CDG Io; CDGIo; Congenital Disorder of Glycosylation Type 1O; congenital disorder of glycosylation, type Io
Parent terms: is a congenital disorder of glycosylation type I; is a autosomal recessive limb-girdle muscular dystrophy
Evidence codes: ISO sequence orthology

Genes annotated directly (1):
- Dpm3 (dolichyl-phosphate mannosyltransferase subunit 3, regulatory): ISO from CTD; ISO from OMIM; ISO from ClinVar PMID:28492532
